# GPI-anchor transamidase complex

Organism: Candida tropicalis MYA-3404
Source: Gene Ontology annotations
Aspect: cellular component
Evidence codes: IEA electronic annotation

An enzyme complex which in humans and yeast consists of at least five proteins; for example, the complex contains GAA1, GPI8, PIG-S, PIG-U, and PIG-T in human, and Gaa1p, Gab1p, Gpi8p, Gpi16p, and Gpi17p in yeast. Catalyzes the posttranslational attachment of the carboxy-terminus of a precursor protein to a GPI-anchor.

Genes annotated directly (1):
- CTRG_00428 (GPI-anchor transamidase subunit): part of, IEA

Identifier: GO:0042765
Synonyms: GPIT complex
Parent terms: is a caspase complex; is a membrane protein complex; is a endoplasmic reticulum protein-containing complex; is a transferase complex; part of endoplasmic reticulum membrane
